GOBP_ACETYL_COA_BIOSYNTHETIC_PROCESS
Homo sapiens, MSigDB 2026.2.Hs, GO biological process

acetyl-CoA biosynthetic process

Exact source: GO:0006085

Members (23):
PDK4, ACLY, PDPR, PDHB, SIRT4, PDP1, PDHA2, PDK2, PDK3, PGK1, MLYCD, PDK1, ACSS1, BCKDK, DLAT, ACAT1, DLD, PPCS, DIP2A, ACSS2, TPK1, PDHX, PDHA1
